ENTPD1-AS1
Homo sapiens, miEAA, NPInter mature

microRNAs (14):
hsa-miR-335-3p, hsa-miR-129-5p, hsa-miR-106a-3p, hsa-miR-892c-3p, hsa-miR-223-3p, hsa-miR-205-5p, hsa-miR-190a-5p, hsa-miR-20b-3p, hsa-miR-382-5p, hsa-miR-670-5p, hsa-miR-520d-5p, hsa-miR-371a-3p, hsa-miR-199a-5p, hsa-miR-219a-5p
